Organism: Homo sapiens
Source: Harmonizome dataset Reactome Pathways
Set type: pathway
Association: protein-pathway associations from curated pathways
Measurement: association by literature curation

Genes (9):
ARHGDIA ARHGEF1 LINGO1 MAG NGF NGFR OMG RHOA RTN4

Set: p75NTR regulates axonogenesis
Link: http://www.reactome.org/PathwayBrowser/#/R-HSA-193697
